Relations of Homo sapiens RHOF in curated interaction databases, through Pathway Commons

RHOF interacts with AAAS (BioGRID) [PMID 31871319]; ABCB7 (BioGRID) [PMID 31871319]; ABCC1 (BioGRID) [PMID 31871319]; ABCC5 (BioGRID) [PMID 31871319]; ABCE1 (BioGRID) [PMID 31871319]; ABI2 (BioGRID) [PMID 31871319]; ACBD3 (BioGRID) [PMID 31871319]; ACSL3 (BioGRID) [PMID 31871319]; ACTA2 (BioGRID) [PMID 31871319]; ACTB (BioGRID) [PMID 31871319]; ACTN1 (BioGRID) [PMID 31871319]; ACTN4 (BioGRID) [PMID 31871319]; ADAM7 (BioGRID) [PMID 33961781]; ADCY9 (BioGRID) [PMID 31871319]; ADD1 (BioGRID) [PMID 31871319]; ADD2 (BioGRID) [PMID 31871319]; ADD3 (BioGRID) [PMID 31871319]; ADGRE5 (BioGRID) [PMID 31871319]; ADGRL1 (BioGRID) [PMID 31871319]; ADGRL2 (BioGRID) [PMID 31871319]; AFAP1 (BioGRID) [PMID 31871319]; AFG3L2 (BioGRID) [PMID 31871319]; AGFG1 (BioGRID) [PMID 31871319]; AGPAT1 (BioGRID) [PMID 31871319]; AHCTF1 (BioGRID) [PMID 31871319].
RHOF interacts with AHCYL1 (BioGRID) [PMID 31871319]; AHCYL2 (BioGRID) [PMID 31871319]; AKAP12 (BioGRID) [PMID 31871319]; ALDH3A2 (BioGRID) [PMID 31871319]; ANK3 (BioGRID) [PMID 31871319]; ANKFY1 (BioGRID) [PMID 24102721]; ANKRD26 (BioGRID) [PMID 31871319]; ANKRD50 (BioGRID) [PMID 31871319]; ANO6 (BioGRID) [PMID 31871319]; ANTXR1 (BioGRID) [PMID 31871319]; AP3M1 (BioGRID) [PMID 31871319]; ARFGEF2 (BioGRID) [PMID 31871319]; ARHGAP1 (BioGRID) [PMID 31871319]; ARHGAP12 (BioGRID) [PMID 31871319]; ARHGAP21 (BioGRID) [PMID 31871319]; ARHGAP32 (BioGRID) [PMID 31871319]; ARHGAP39 (BioGRID) [PMID 31871319]; ARHGAP5 (BioGRID) [PMID 31871319]; ARL13B (BioGRID) [PMID 31871319]; ARL6IP5 (BioGRID) [PMID 31871319]; ARMC6 (BioGRID) [PMID 31871319]; ARVCF (BioGRID) [PMID 31871319]; ASIC1 (BioGRID) [PMID 31871319]; ATAD2 (BioGRID) [PMID 31871319]; ATAD3A (BioGRID) [PMID 31871319].
RHOF interacts with ATL3 (BioGRID) [PMID 31871319]; ATP11A (BioGRID) [PMID 31871319]; ATP13A3 (BioGRID) [PMID 31871319]; ATP1A1 (BioGRID) [PMID 31871319]; ATP1B1 (BioGRID) [PMID 31871319]; ATP1B3 (BioGRID) [PMID 31871319]; ATP2A2 (BioGRID) [PMID 31871319]; ATP2B1 (BioGRID) [PMID 31871319]; ATP5MF-PTCD1 (BioGRID) [PMID 31871319]; ATP6AP1 (BioGRID) [PMID 31871319]; ATP6AP2 (BioGRID) [PMID 31871319]; ATP6V0A1 (BioGRID) [PMID 31871319]; ATP7A (BioGRID) [PMID 31871319]; ATR (BioGRID) [PMID 31871319]; ATXN10 (BioGRID) [PMID 31871319]; AUP1 (BioGRID) [PMID 31871319]; B2M (BioGRID) [PMID 31871319]; BAIAP2 (BioGRID) [PMID 31871319]; BAIAP2L1 (BioGRID) [PMID 31871319]; BASP1 (BioGRID) [PMID 31871319]; BLTP1 (BioGRID) [PMID 31871319]; BLTP3A (BioGRID) [PMID 31871319]; BLVRA (BioGRID) [PMID 31871319]; BMPR2 (BioGRID) [PMID 31871319]; BRAF (BioGRID) [PMID 31871319].
RHOF interacts with BSG (BioGRID) [PMID 31871319]; BTN3A2 (BioGRID) [PMID 31871319]; C1QBP (BioGRID) [PMID 31871319]; C1orf198 (BioGRID) [PMID 31871319]; C1orf226 (BioGRID) [PMID 31871319]; C2CD2 (BioGRID) [PMID 31871319]; C2CD5 (BioGRID) [PMID 31871319]; CABLES1 (BioGRID) [PMID 31871319]; CAD (BioGRID) [PMID 31871319]; CAND1 (BioGRID) [PMID 31871319]; CANX (BioGRID) [PMID 31871319]; CAPZB (BioGRID) [PMID 31871319]; CASK (BioGRID) [PMID 31871319]; CASKIN2 (BioGRID) [PMID 31871319]; CAV1 (BioGRID) [PMID 31871319]; CAVIN1 (BioGRID) [PMID 31871319]; CBARP (BioGRID) [PMID 31871319]; CCDC115 (BioGRID) [PMID 31871319]; CCDC47 (BioGRID) [PMID 31871319]; CCDC8 (BioGRID) [PMID 31871319]; CCDC88A (BioGRID) [PMID 31871319]; CCM2 (BioGRID) [PMID 31871319]; CCT6B (IntAct/BioGRID) [PMID 28514442, 33961781]; CD44 (BioGRID) [PMID 31871319]; CD99 (BioGRID) [PMID 31871319].
RHOF interacts with CDC42 (BioGRID) [PMID 31871319]; CDC42BPA (BioGRID) [PMID 31871319]; CDC42BPB (BioGRID) [PMID 31871319]; CDC42EP1 (BioGRID) [PMID 31871319]; CDC42EP4 (BioGRID) [PMID 31871319]; CDC42SE2 (BioGRID) [PMID 31871319]; CDCA3 (BioGRID) [PMID 31871319]; CDK5 (BioGRID) [PMID 31871319]; CDKN2A (BioGRID) [PMID 31871319]; CEMIP2 (BioGRID) [PMID 31871319]; CEP55 (BioGRID) [PMID 31871319]; CEP89 (BioGRID) [PMID 31871319]; CFL2 (BioGRID) [PMID 31871319]; CHCHD3 (BioGRID) [PMID 31871319]; CKAP4 (BioGRID) [PMID 31871319]; CLCN7 (BioGRID) [PMID 31871319]; CLDND1 (BioGRID) [PMID 31871319]; CLTC (BioGRID) [PMID 31871319]; CMPK1 (BioGRID) [PMID 31871319]; CNNM3 (BioGRID) [PMID 31871319]; COBL (BioGRID) [PMID 31871319]; COPG1 (BioGRID) [PMID 31871319]; COQ8B (BioGRID) [PMID 31871319]; CPD (BioGRID) [PMID 31871319]; CPNE8 (BioGRID) [PMID 31871319].
RHOF interacts with CSE1L (BioGRID) [PMID 31871319]; CSNK1E (BioGRID) [PMID 31871319]; CTNNA1 (BioGRID) [PMID 31871319]; CTNNB1 (BioGRID) [PMID 31871319]; CXADR (BioGRID) [PMID 31871319]; CXCR4 (BioGRID) [PMID 31871319]; CYFIP1 (BioGRID) [PMID 31871319]; DAB2 (BioGRID) [PMID 31871319]; DAG1 (BioGRID) [PMID 31871319]; DCBLD1 (BioGRID) [PMID 31871319]; DDX19B (BioGRID) [PMID 33961781]; DDX31 (BioGRID) [PMID 31871319]; DDX47 (BioGRID) [PMID 31871319]; DDX50 (BioGRID) [PMID 31871319]; DDX52 (BioGRID) [PMID 31871319]; DDX54 (BioGRID) [PMID 31871319]; DDX56 (BioGRID) [PMID 31871319]; DENND4C (BioGRID) [PMID 31871319]; DEPDC1B (BioGRID) [PMID 31871319]; DHCR7 (BioGRID) [PMID 31871319]; DHFR (BioGRID) [PMID 31871319]; DHRS7B (BioGRID) [PMID 31871319]; DHX30 (BioGRID) [PMID 31871319]; DIAPH1 (IntAct/BioGRID) [PMID 18218625, 31871319]; DIAPH2 (BioGRID) [PMID 31871319].
RHOF interacts with DIAPH3 (BioGRID) [PMID 31871319]; DIS3 (BioGRID) [PMID 31871319]; DLG1 (BioGRID) [PMID 31871319]; DLG5 (BioGRID) [PMID 31871319]; DNAJC10 (BioGRID) [PMID 31871319]; DOCK11 (BioGRID) [PMID 31871319]; DOCK7 (BioGRID) [PMID 31871319]; DOCK8 (BioGRID) [PMID 31871319]; DOCK9 (BioGRID) [PMID 31871319]; DPM1 (BioGRID) [PMID 31871319]; DRG2 (BioGRID) [PMID 31871319]; DSC2 (BioGRID) [PMID 31871319]; DSC3 (BioGRID) [PMID 31871319]; DSG2 (BioGRID) [PMID 31871319]; DYNC1LI1 (BioGRID) [PMID 31871319]; ECPAS (BioGRID) [PMID 31871319]; EFNB1 (BioGRID) [PMID 31871319]; EFNB2 (BioGRID) [PMID 31871319]; EFR3A (BioGRID) [PMID 31871319]; EFR3B (BioGRID) [PMID 31871319]; EGFR (BioGRID) [PMID 31871319]; EHBP1 (BioGRID) [PMID 31871319]; EHBP1L1 (BioGRID) [PMID 31871319]; EHD1 (BioGRID) [PMID 31871319]; EHD2 (BioGRID) [PMID 31871319].
RHOF interacts with EHD4 (BioGRID) [PMID 31871319]; EIF2AK2 (BioGRID) [PMID 31871319]; ELAVL1 (BioGRID) [PMID 19322201, 31871319]; EMC1 (BioGRID) [PMID 31871319]; EMC2 (BioGRID) [PMID 31871319]; EMC3 (BioGRID) [PMID 31871319]; EMD (BioGRID) [PMID 31871319]; ENO1 (BioGRID) [PMID 22658674]; EPB41 (BioGRID) [PMID 31871319]; EPB41L1 (BioGRID) [PMID 31871319]; EPB41L3 (BioGRID) [PMID 31871319]; EPB41L5 (BioGRID) [PMID 31871319]; EPHA2 (BioGRID) [PMID 31871319]; EPHB4 (BioGRID) [PMID 31871319]; EPPK1 (BioGRID) [PMID 31871319]; ERBIN (BioGRID) [PMID 31871319]; ESR2 (BioGRID) [PMID 29509190]; ESYT1 (BioGRID) [PMID 31871319]; ESYT2 (BioGRID) [PMID 31871319]; ETF1 (BioGRID) [PMID 31871319]; EXOC3 (BioGRID) [PMID 31871319]; FADS1 (BioGRID) [PMID 31871319]; FAF2 (BioGRID) [PMID 31871319]; FAM131B (BioGRID) [PMID 31871319]; FAM135A (BioGRID) [PMID 31871319].
RHOF interacts with FAM169A (BioGRID) [PMID 31871319]; FAM171A1 (BioGRID) [PMID 31871319]; FAM171A2 (BioGRID) [PMID 31871319]; FAM171B (BioGRID) [PMID 31871319]; FAM83B (BioGRID) [PMID 31871319]; FAM91A1 (BioGRID) [PMID 31871319]; FANCI (BioGRID) [PMID 31871319]; FARP1 (BioGRID) [PMID 31871319]; FASTKD2 (BioGRID) [PMID 31871319]; FAT1 (BioGRID) [PMID 31871319]; FAT4 (BioGRID) [PMID 31871319]; FBL (BioGRID) [PMID 31871319]; FCHO2 (BioGRID) [PMID 31871319]; FERMT2 (BioGRID) [PMID 31871319]; FIBP (BioGRID) [PMID 31871319]; FLOT1 (BioGRID) [PMID 31871319]; FLOT2 (BioGRID) [PMID 31871319]; FLRT2 (BioGRID) [PMID 31871319]; FLVCR1 (BioGRID) [PMID 31871319]; FMN2 (BioGRID) [PMID 31871319]; FMNL1 (BioGRID) [PMID 31871319]; FRS2 (BioGRID) [PMID 31871319]; FSCN1 (BioGRID) [PMID 31871319]; FTSJ1 (BioGRID) [PMID 31871319]; FYN (BioGRID) [PMID 31871319].
RHOF interacts with GAB1 (BioGRID) [PMID 31871319]; GALK1 (BioGRID) [PMID 31871319]; GAR1 (IntAct/BioGRID) [PMID 26496610]; GBF1 (BioGRID) [PMID 31871319]; GIT2 (BioGRID) [PMID 31871319]; GOLGA8O (BioGRID) [PMID 31871319]; GOLGB1 (BioGRID) [PMID 31871319]; GPAT4 (BioGRID) [PMID 31871319]; GPRIN1 (BioGRID) [PMID 31871319]; GRWD1 (BioGRID) [PMID 31871319]; GSTT1 (BioGRID) [PMID 33961781]; GTPBP6 (BioGRID) [PMID 31871319]; HACD3 (BioGRID) [PMID 31871319]; HDAC6 (BioGRID) [PMID 35676659]; HEATR5A (BioGRID) [PMID 31871319]; HELLS (BioGRID) [PMID 31871319]; HIP1 (BioGRID) [PMID 31871319]; HIP1R (BioGRID) [PMID 31871319]; HLA-A (BioGRID) [PMID 31871319]; HLA-B (BioGRID) [PMID 33961781]; HLA-C (BioGRID) [PMID 31871319]; HLTF (BioGRID) [PMID 31871319]; HSD17B12 (BioGRID) [PMID 31871319]; HSPA12A (BioGRID) [PMID 31871319]; HSPA1A (BioGRID) [PMID 33961781].
RHOF interacts with HSPA1B (BioGRID) [PMID 33961781]; HSPA7 (BioGRID) [PMID 33961781]; HTT (BioGRID) [PMID 31871319]; HYCC1 (BioGRID) [PMID 31871319]; IGF2R (BioGRID) [PMID 31871319]; IGSF3 (BioGRID) [PMID 31871319]; ILK (BioGRID) [PMID 31871319]; IMMT (BioGRID) [PMID 31871319]; INF2 (BioGRID) [PMID 31871319]; IPO7 (BioGRID) [PMID 31871319]; IQGAP1 (BioGRID) [PMID 31871319]; IQGAP3 (BioGRID) [PMID 31871319]; IRS4 (BioGRID) [PMID 31871319]; ITCH (BioGRID) [PMID 31871319]; ITGA1 (BioGRID) [PMID 31871319]; ITGA2 (BioGRID) [PMID 31871319]; ITGA5 (BioGRID) [PMID 31871319]; ITGA6 (BioGRID) [PMID 31871319]; ITGAV (BioGRID) [PMID 31871319]; ITGB1 (BioGRID) [PMID 31871319]; JPH1 (BioGRID) [PMID 31871319]; JUP (BioGRID) [PMID 31871319]; KANK2 (BioGRID) [PMID 31871319]; KCMF1 (BioGRID) [PMID 31871319]; KIAA1549 (BioGRID) [PMID 31871319].
RHOF interacts with KIDINS220 (BioGRID) [PMID 31871319]; KIF14 (BioGRID) [PMID 31586073, 31871319]; KIF22 (BioGRID) [PMID 31871319]; KIF26B (BioGRID) [PMID 31871319]; KIRREL1 (BioGRID) [PMID 31871319]; KLRD1 (BioGRID) [PMID 33961781]; KPNA1 (BioGRID) [PMID 31871319]; KRIT1 (BioGRID) [PMID 31871319]; KTI12 (BioGRID) [PMID 31871319]; LAMTOR1 (BioGRID) [PMID 31871319]; LBR (BioGRID) [PMID 31871319]; LEMD3 (BioGRID) [PMID 31871319]; LIG3 (BioGRID) [PMID 31871319]; LLGL1 (BioGRID) [PMID 31871319]; LMAN1 (BioGRID) [PMID 31871319]; LMNB1 (BioGRID) [PMID 31871319]; LMNB2 (BioGRID) [PMID 31871319]; LNPEP (BioGRID) [PMID 31871319]; LONP1 (BioGRID) [PMID 31871319]; LPCAT1 (BioGRID) [PMID 31871319]; LRRC8A (BioGRID) [PMID 31871319]; LSR (BioGRID) [PMID 31871319]; LY86 (BioGRID) [PMID 33961781]; LYN (BioGRID) [PMID 31871319]; LYZL2 (BioGRID) [PMID 33961781].
RHOF interacts with MACF1 (BioGRID) [PMID 31871319]; MAD2L2 (IntAct/BioGRID) [PMID 29656893]; MAGT1 (BioGRID) [PMID 31871319]; MAP2K1 (BioGRID) [PMID 31871319]; MAP2K2 (BioGRID) [PMID 31871319]; MAP2K3 (BioGRID) [PMID 31871319]; MAP4K4 (BioGRID) [PMID 31871319]; MAPKAP1 (BioGRID) [PMID 31871319]; MARCKS (BioGRID) [PMID 31871319]; MARK1 (BioGRID) [PMID 31871319]; MARK2 (BioGRID) [PMID 31871319]; MARK3 (BioGRID) [PMID 31871319]; MARVELD2 (BioGRID) [PMID 31871319]; MBOAT7 (BioGRID) [PMID 31871319]; MCAM (BioGRID) [PMID 31871319]; MCM5 (BioGRID) [PMID 31871319]; MCU (BioGRID) [PMID 31871319]; MDFIC (BioGRID) [PMID 31871319]; MDN1 (BioGRID) [PMID 31871319]; MELK (BioGRID) [PMID 31871319]; MICALL1 (BioGRID) [PMID 31871319]; MINK1 (BioGRID) [PMID 31871319]; MMS19 (BioGRID) [PMID 31871319]; MOV10 (BioGRID) [PMID 22658674]; MPDZ (BioGRID) [PMID 31871319].
RHOF interacts with MPP7 (BioGRID) [PMID 31871319]; MPRIP (BioGRID) [PMID 31871319]; MPZL1 (BioGRID) [PMID 31871319]; MRPL16 (BioGRID) [PMID 31871319]; MRTO4 (BioGRID) [PMID 31871319]; MSH3 (BioGRID) [PMID 31871319]; MTG1 (BioGRID) [PMID 31871319]; MTMR1 (BioGRID) [PMID 31871319]; MTOR (BioGRID) [PMID 31871319]; MTPAP (BioGRID) [PMID 31871319]; MUC13 (BioGRID) [PMID 31871319]; MYL6B (BioGRID) [PMID 31871319]; MYO1C (BioGRID) [PMID 31871319]; MYO1D (BioGRID) [PMID 31871319]; MYO1E (BioGRID) [PMID 31871319]; MYO5A (BioGRID) [PMID 31871319]; MYO6 (BioGRID) [PMID 31871319]; MYO9B (BioGRID) [PMID 31871319]; MYOF (BioGRID) [PMID 31871319]; NAA25 (IntAct/BioGRID) [PMID 28514442, 33961781]; NCAPD2 (BioGRID) [PMID 31871319]; NCAPD3 (BioGRID) [PMID 31871319]; NCAPG (BioGRID) [PMID 31871319]; NCKAP1 (BioGRID) [PMID 31871319]; NCKAP5L (BioGRID) [PMID 31871319].
RHOF interacts with NCLN (BioGRID) [PMID 31871319]; NDC1 (BioGRID) [PMID 31871319]; NDRG1 (BioGRID) [PMID 31871319]; NDUFA10 (BioGRID) [PMID 31871319]; NECTIN2 (BioGRID) [PMID 31871319]; NECTIN3 (BioGRID) [PMID 31871319]; NEDD8 (BioGRID) [PMID 31871319]; NF2 (BioGRID) [PMID 31871319]; NHSL3 (BioGRID) [PMID 31871319]; NIBAN2 (BioGRID) [PMID 31871319]; NISCH (BioGRID) [PMID 31871319]; NMD3 (BioGRID) [PMID 31871319]; NOTCH1 (BioGRID) [PMID 31871319]; NOTCH2 (BioGRID) [PMID 31871319]; NPEPPS (BioGRID) [PMID 31871319]; NSDHL (BioGRID) [PMID 31871319]; NSF (BioGRID) [PMID 31871319]; NSFL1C (BioGRID) [PMID 31871319]; NSUN2 (BioGRID) [PMID 31871319]; NUMB (BioGRID) [PMID 31871319]; NUMBL (BioGRID) [PMID 31871319]; NUP155 (BioGRID) [PMID 31871319]; NUP205 (BioGRID) [PMID 31871319]; NXF1 (BioGRID) [PMID 22658674]; OCLN (BioGRID) [PMID 31871319].
RHOF interacts with OLR1 (BioGRID) [PMID 31871319]; OSBPL8 (BioGRID) [PMID 31871319]; PACS1 (BioGRID) [PMID 31871319]; PACSIN2 (BioGRID) [PMID 31871319]; PACSIN3 (BioGRID) [PMID 31871319]; PAG1 (BioGRID) [PMID 31871319]; PAK2 (BioGRID) [PMID 31871319]; PAK4 (BioGRID) [PMID 31871319]; PALD1 (BioGRID) [PMID 31871319]; PALM (BioGRID) [PMID 31871319]; PALM2AKAP2 (BioGRID) [PMID 31871319]; PANX1 (BioGRID) [PMID 31871319]; PARD3 (BioGRID) [PMID 31871319]; PARD6B (BioGRID) [PMID 31871319]; PARVB (BioGRID) [PMID 31871319]; PCDH17 (BioGRID) [PMID 31871319]; PCDH7 (BioGRID) [PMID 31871319]; PCNA (BioGRID) [PMID 31871319]; PCYT1A (BioGRID) [PMID 31871319]; PDCD6IP (BioGRID) [PMID 31871319]; PDE8A (BioGRID) [PMID 31871319]; PDGFRB (BioGRID) [PMID 31871319]; PDS5B (BioGRID) [PMID 31871319]; PDXDC1 (BioGRID) [PMID 31871319]; PDZD11 (BioGRID) [PMID 31871319].
RHOF interacts with PEAK1 (BioGRID) [PMID 31871319]; PFKM (BioGRID) [PMID 31871319]; PFKP (BioGRID) [PMID 31871319]; PGRMC2 (BioGRID) [PMID 31871319]; PHACTR4 (BioGRID) [PMID 31871319]; PHB1 (BioGRID) [PMID 31871319]; PI4KA (BioGRID) [PMID 31871319]; PICALM (BioGRID) [PMID 31871319]; PIGK (BioGRID) [PMID 31871319]; PIGS (BioGRID) [PMID 31871319]; PIK3C2A (BioGRID) [PMID 31871319]; PIK3R1 (BioGRID) [PMID 31871319]; PIK3R2 (BioGRID) [PMID 31871319]; PIKFYVE (BioGRID) [PMID 31871319]; PIP5K1A (BioGRID) [PMID 31871319]; PIP5K1C (BioGRID) [PMID 31871319]; PKHD1 (BioGRID) [PMID 31871319]; PKN2 (BioGRID) [PMID 31871319]; PKP4 (BioGRID) [PMID 31871319]; PLCB3 (BioGRID) [PMID 31871319]; PLCB4 (BioGRID) [PMID 31871319]; PLEKHA1 (BioGRID) [PMID 31871319]; PLEKHA5 (BioGRID) [PMID 31871319]; PLEKHO2 (BioGRID) [PMID 31871319]; PLXNA1 (BioGRID) [PMID 31871319].
RHOF interacts with PLXNB2 (BioGRID) [PMID 31871319]; PODXL (BioGRID) [PMID 31871319]; PODXL2 (BioGRID) [PMID 31871319]; POM121C (BioGRID) [PMID 31871319]; POR (BioGRID) [PMID 31871319]; POTEE (BioGRID) [PMID 31871319]; PPFIA1 (BioGRID) [PMID 31871319]; PPFIBP1 (BioGRID) [PMID 31871319]; PPIA (BioGRID) [PMID 31871319]; PPM1G (BioGRID) [PMID 31871319]; PPP1R9A (BioGRID) [PMID 31871319]; PPP2R1A (BioGRID) [PMID 31871319]; PRKACA (BioGRID) [PMID 31871319]; PRKAG1 (BioGRID) [PMID 31871319]; PRKAR2A (BioGRID) [PMID 31871319]; PRKCI (BioGRID) [PMID 31871319]; PRKDC (BioGRID) [PMID 31871319]; PRPS1 (BioGRID) [PMID 31871319]; PRR5 (BioGRID) [PMID 31871319]; PSD3 (BioGRID) [PMID 31871319]; PTDSS1 (BioGRID) [PMID 31871319]; PTPN1 (BioGRID) [PMID 31871319]; PTPN11 (BioGRID) [PMID 31871319]; PTPN13 (BioGRID) [PMID 31871319]; PTPRF (BioGRID) [PMID 31871319].
RHOF interacts with PTPRG (BioGRID) [PMID 31871319]; PTPRJ (BioGRID) [PMID 31871319]; PUS1 (BioGRID) [PMID 31871319]; QSER1 (BioGRID) [PMID 31871319]; RAB11B (BioGRID) [PMID 31871319]; RAB1A (BioGRID) [PMID 31871319]; RAB23 (BioGRID) [PMID 31871319]; RAB2A (BioGRID) [PMID 31871319]; RAB32 (BioGRID) [PMID 31871319]; RAB34 (BioGRID) [PMID 31871319]; RAB5C (BioGRID) [PMID 31871319]; RAB7A (BioGRID) [PMID 31871319]; RAB8A (BioGRID) [PMID 31871319]; RAB9A (BioGRID) [PMID 31871319]; RAI14 (BioGRID) [PMID 31871319]; RALA (IntAct/BioGRID) [PMID 26496610]; RALGAPB (BioGRID) [PMID 31871319]; RAP1B (BioGRID) [PMID 31871319]; RAP1GDS1 (IntAct/BioGRID) [PMID 28514442, 33961781]; RARS2 (BioGRID) [PMID 31871319]; RASA3 (BioGRID) [PMID 31871319]; RASAL2 (BioGRID) [PMID 31871319]; RDX (BioGRID) [PMID 31871319]; RELL1 (BioGRID) [PMID 31871319]; RHEB (BioGRID) [PMID 31871319].
RHOF interacts with RHOA (BioGRID) [PMID 31871319]; RHOQ (BioGRID) [PMID 31871319]; RICTOR (BioGRID) [PMID 31871319]; ROCK1 (BioGRID) [PMID 31871319]; ROCK2 (BioGRID) [PMID 31871319]; ROR2 (BioGRID) [PMID 31871319]; RPL13A (BioGRID) [PMID 31871319]; RPL36AL (BioGRID) [PMID 31871319]; RPL37A (BioGRID) [PMID 31871319]; RPL38 (BioGRID) [PMID 31871319]; RPN1 (BioGRID) [PMID 31871319]; RPS12 (BioGRID) [PMID 31871319]; RPS13 (BioGRID) [PMID 31871319]; RPS15A (BioGRID) [PMID 31871319]; RPUSD3 (BioGRID) [PMID 31871319]; RRAS2 (BioGRID) [PMID 31871319]; SAE1 (BioGRID) [PMID 31871319]; SBF1 (BioGRID) [PMID 31871319]; SCARB1 (BioGRID) [PMID 31871319]; SCFD1 (BioGRID) [PMID 31871319]; SCRIB (BioGRID) [PMID 31871319]; SDR39U1 (BioGRID) [PMID 31871319]; SEC11A (BioGRID) [PMID 31871319]; SEC22B (BioGRID) [PMID 31871319]; SEMA6D (BioGRID) [PMID 31871319].
RHOF interacts with SENP1 (BioGRID) [PMID 31871319]; SEPTIN10 (BioGRID) [PMID 31871319]; SEPTIN11 (BioGRID) [PMID 31871319]; SFXN1 (BioGRID) [PMID 31871319]; SFXN3 (BioGRID) [PMID 31871319]; SGPP1 (BioGRID) [PMID 31871319]; SH2D4A (BioGRID) [PMID 31871319]; SH3BP4 (BioGRID) [PMID 31871319]; SIPA1L3 (BioGRID) [PMID 31871319]; SLC11A2 (BioGRID) [PMID 31871319]; SLC12A2 (BioGRID) [PMID 31871319]; SLC12A4 (BioGRID) [PMID 31871319]; SLC12A7 (BioGRID) [PMID 31871319]; SLC16A1 (BioGRID) [PMID 31871319]; SLC16A3 (BioGRID) [PMID 31871319]; SLC16A7 (BioGRID) [PMID 31871319]; SLC19A1 (BioGRID) [PMID 31871319]; SLC1A3 (BioGRID) [PMID 31871319]; SLC1A5 (BioGRID) [PMID 31871319]; SLC20A2 (BioGRID) [PMID 31871319]; SLC22A4 (BioGRID) [PMID 31871319]; SLC25A1 (BioGRID) [PMID 31871319]; SLC26A2 (BioGRID) [PMID 31871319]; SLC26A6 (BioGRID) [PMID 31871319]; SLC29A1 (BioGRID) [PMID 31871319].
RHOF interacts with SLC2A1 (BioGRID) [PMID 31871319]; SLC30A1 (BioGRID) [PMID 31871319]; SLC33A1 (BioGRID) [PMID 31871319]; SLC35B2 (BioGRID) [PMID 31871319]; SLC38A1 (BioGRID) [PMID 31871319]; SLC38A2 (BioGRID) [PMID 31871319]; SLC38A5 (BioGRID) [PMID 31871319]; SLC39A10 (BioGRID) [PMID 31871319]; SLC39A14 (BioGRID) [PMID 31871319]; SLC39A6 (BioGRID) [PMID 31871319]; SLC39A7 (BioGRID) [PMID 31871319]; SLC3A2 (BioGRID) [PMID 31871319]; SLC4A2 (BioGRID) [PMID 31871319]; SLC4A7 (BioGRID) [PMID 31871319]; SLC6A15 (BioGRID) [PMID 31871319]; SLC6A6 (BioGRID) [PMID 31871319]; SLC6A8 (BioGRID) [PMID 31871319]; SLC7A1 (BioGRID) [PMID 31871319]; SLC7A11 (BioGRID) [PMID 31871319]; SLC7A2 (BioGRID) [PMID 31871319]; SLC7A5 (BioGRID) [PMID 31871319]; SLC7A6 (BioGRID) [PMID 31871319]; SLC9A1 (BioGRID) [PMID 31871319]; SLCO3A1 (BioGRID) [PMID 31871319]; SLCO4A1 (BioGRID) [PMID 31871319].
RHOF interacts with SLITRK4 (BioGRID) [PMID 31871319]; SLITRK5 (BioGRID) [PMID 31871319]; SNAP23 (BioGRID) [PMID 31871319]; SNAP29 (BioGRID) [PMID 31871319]; SNRPN (BioGRID) [PMID 31871319]; SNTB2 (BioGRID) [PMID 31871319]; SOAT1 (BioGRID) [PMID 31871319]; SOWAHC (BioGRID) [PMID 31871319]; SPCS1 (BioGRID) [PMID 31871319]; SPCS3 (BioGRID) [PMID 31871319]; SPECC1 (BioGRID) [PMID 31871319]; SPTAN1 (BioGRID) [PMID 31871319]; SPTBN1 (BioGRID) [PMID 31871319]; SPTBN2 (BioGRID) [PMID 31871319]; SRGAP2 (BioGRID) [PMID 31871319]; SRP9 (BioGRID) [PMID 31871319]; SRPRA (BioGRID) [PMID 31871319]; SRPRB (BioGRID) [PMID 31871319]; SSR1 (BioGRID) [PMID 31871319]; SSRP1 (BioGRID) [PMID 31871319]; STAM2 (BioGRID) [PMID 31871319]; STEAP3 (BioGRID) [PMID 31871319]; STIM1 (BioGRID) [PMID 31871319]; STIM2 (BioGRID) [PMID 31871319]; STIP1 (BioGRID) [PMID 33961781].
RHOF interacts with STK10 (BioGRID) [PMID 31871319]; STOM (BioGRID) [PMID 31871319]; STON2 (BioGRID) [PMID 31871319]; STT3A (BioGRID) [PMID 31871319]; STT3B (BioGRID) [PMID 31871319]; STX10 (BioGRID) [PMID 31871319]; STX16 (BioGRID) [PMID 31871319]; STX5 (BioGRID) [PMID 31871319]; STX6 (BioGRID) [PMID 31871319]; STXBP3 (BioGRID) [PMID 31871319]; SUN1 (BioGRID) [PMID 31871319]; SUN2 (BioGRID) [PMID 31871319]; SUPT16H (BioGRID) [PMID 31871319]; SYAP1 (BioGRID) [PMID 31871319]; SYDE1 (BioGRID) [PMID 31871319]; TANC1 (BioGRID) [PMID 31871319]; TANC2 (BioGRID) [PMID 31871319]; TBC1D10B (BioGRID) [PMID 31871319]; TBC1D5 (BioGRID) [PMID 31871319]; TELO2 (BioGRID) [PMID 31871319]; TEX10 (BioGRID) [PMID 31871319]; TFRC (BioGRID) [PMID 31871319]; THEM6 (BioGRID) [PMID 31871319]; TIAM1 (BioGRID) [PMID 31871319]; TJP1 (BioGRID) [PMID 31871319].
RHOF interacts with TM9SF3 (BioGRID) [PMID 31871319]; TMEM201 (BioGRID) [PMID 31871319]; TMEM209 (BioGRID) [PMID 31871319]; TMEM214 (BioGRID) [PMID 31871319]; TMEM237 (BioGRID) [PMID 31871319]; TMEM51 (BioGRID) [PMID 31871319]; TMPO (BioGRID) [PMID 31871319]; TMTC3 (BioGRID) [PMID 31871319]; TMX1 (BioGRID) [PMID 31871319]; TNFRSF10A (BioGRID) [PMID 31871319]; TNFRSF10B (BioGRID) [PMID 31871319]; TNS3 (BioGRID) [PMID 31871319]; TOMM40 (BioGRID) [PMID 31871319]; TOP2B (BioGRID) [PMID 31871319]; TOP3B (BioGRID) [PMID 35748872]; TOR1AIP1 (BioGRID) [PMID 31871319]; TOR1AIP2 (BioGRID) [PMID 31871319]; TOX (BioGRID) [PMID 31871319]; TPM4 (BioGRID) [PMID 31871319]; TRABD (BioGRID) [PMID 31871319]; TRIM25 (BioGRID) [PMID 29117863]; TRIOBP (BioGRID) [PMID 31871319]; TRMT10C (BioGRID) [PMID 31871319]; TRPM4 (BioGRID) [PMID 31871319]; TRPM7 (BioGRID) [PMID 31871319].
RHOF interacts with TTC7B (BioGRID) [PMID 31871319]; TTC9C (BioGRID) [PMID 33961781]; TUBA1A (BioGRID) [PMID 33961781]; TUBB2A (BioGRID) [PMID 31871319]; TUBGCP2 (BioGRID) [PMID 31871319]; UACA (BioGRID) [PMID 31871319]; UBB (BioGRID) [PMID 31871319]; UBXN4 (BioGRID) [PMID 31871319]; UCK2 (BioGRID) [PMID 31871319]; UNC5B (BioGRID) [PMID 31871319]; UPK2 (BioGRID) [PMID 33961781]; UQCC3 (BioGRID) [PMID 31871319]; UQCRC2 (BioGRID) [PMID 31871319]; USP6NL (BioGRID) [PMID 31871319]; USP9X (BioGRID) [PMID 31871319]; UTP18 (BioGRID) [PMID 31871319]; UTP20 (BioGRID) [PMID 31871319]; UTRN (BioGRID) [PMID 31871319]; VAMP3 (BioGRID) [PMID 31871319]; VAMP8 (BioGRID) [PMID 31871319]; VANGL1 (BioGRID) [PMID 31871319]; VANGL2 (BioGRID) [PMID 31871319]; VAPA (BioGRID) [PMID 31871319]; VAPB (BioGRID) [PMID 31871319]; VASN (BioGRID) [PMID 31871319].
RHOF interacts with VCP (BioGRID) [PMID 31871319]; VPS13A (BioGRID) [PMID 31871319]; VPS13B (BioGRID) [PMID 31871319]; VPS45 (BioGRID) [PMID 31871319]; VPS4B (BioGRID) [PMID 31871319]; VPS51 (BioGRID) [PMID 31871319]; VPS52 (BioGRID) [PMID 31871319]; VRK2 (BioGRID) [PMID 31871319]; WDR11 (BioGRID) [PMID 31871319]; WDR45 (BioGRID) [PMID 31871319]; WDR6 (BioGRID) [PMID 31871319]; WWP2 (BioGRID) [PMID 31871319]; XPO1 (BioGRID) [PMID 26673895]; XPO5 (BioGRID) [PMID 31871319]; XPOT (BioGRID) [PMID 31871319]; XPR1 (BioGRID) [PMID 31871319]; YARS1 (BioGRID) [PMID 31871319]; YARS2 (BioGRID) [PMID 31871319]; YES1 (BioGRID) [PMID 31871319]; YKT6 (BioGRID) [PMID 31871319]; ZC3HAV1 (BioGRID) [PMID 31871319]; ZDHHC20 (BioGRID) [PMID 31871319]; ZDHHC5 (BioGRID) [PMID 31871319]; ZDHHC8 (BioGRID) [PMID 31871319].